# patchy osteosclerosis

Organism: Homo sapiens
Source: Harmonizome dataset GWASdb SNP-Phenotype Associations
Set type: phenotype
Association: gene-phenotype associations by manual GWAS curation
Measurement: genetic association by data aggregation from genome-wide association and other genetic association studies

Patchy (irregular) increase in bone density. This can take on many forms depending on severity and distribution as can be seen on x-rays. (Human Phenotype Ontology, HP_0005686)

Genes (365):
HLA-DRA, IL23R, STAT4, TSBP1, LPP, ATG16L1, NOTCH4, TNXB, BLTP1, OTUD3, ATXN2, ITGAM, HLA-DPA1, ERBB3, BAG6, TAP2, MCCD1, CARINH, HLA-F-AS1, EHMT2, CLEC16A, HLA-DMB, C2, NAA25, CD58,
NKX2-3, ETS1, CTSH, HLA-DQA2, HLA-DQB2, HLA-DRB4, IL13, EVI5, TAGAP, ZGPAT, CFB, TRAF1, TNFRSF1A, TNFSF14, AHI1, TNPO3, LACC1, BTNL2, PUS10, TNIP1, HLA-DQA1, TNFAIP3, GSDMB, CEP43, MST1,
MMEL1, BACH2, GLIS3, ANKRD55, CD86, SIRPG, IL2RA, HLA-DMA, CCR6, CD69, IFIH1, PRKD2, CYP24A1, METTL1, CDSN, PSORS1C1, POU5F1, CTLA4, CBLB, STAT3, SP140, PTPN2, TNFSF15, TCF19, SLC30A7,
KIF1B, BANK1, RNF5, BRD2, NCOA5, SPRED2, PPT2, CDKAL1, ZMIZ1, STAT2, LOC100506459, ITLN1, JAZF1, INAVA, ATXN2L, AGAP2, HORMAD2, SBNO2, DHX16, ICOSLG, AGER, TIMMDC1, MALT1, CD247, CD6,
IGF2, PHRF1, DKKL1, MAPK1, ZNF767P, SKAP2, ICOS, RNASEL, HLA-DPB1, PXK, PLEK, PVT1, ARHGAP31, CD40, CLECL1, CD226, SPATA2, MPV17L2, MERTK, C6orf15, ADAD1, SLC15A2, UBASH3A, BATF, CIMAP1B,
IL7R, CTNNA3, MLANA, ZFP90, LOC100506047, SLC44A4, IL17REL, MACIR, FAM107A, HLA-F, RPS6KB1, KCNMA1, ZBTB46, MANBA, SOX5, PRRC2A, HSPA1L, WHR1, MGAT5, EPS15L1, SKIC2, HCG22, HACE1, PRKRA, SPEF2,
LOC100294145, NELFE, SAE1, AK5, SUMF1, MSH5, MPHOSPH9, MYNN, SNHG28, TMEM39A, CLSTN2, SYK, GRB10, ARHGEF10, GPC5, PVR, ZNF433, KIF21B, VAV2, TRIM31, KANK1, MUCL3, LINC01551, ASAP1, PDZRN4,
CSMD1, LEKR1, NDFIP1, DNAJB11, RAPGEF5, RPL5, RREB1, RELN, FCRL3, NRXN1, MOG, C1GALT1, ALPK2, TRIM2, EGFL6, CHST12, PLCL2, NLRP11, CARMIL1, SLC24A3, TIAM1, TOGARAM2, TLL1, PCSK5, YWHAG,
MET, AXDND1, OPCML, TG, KPNB1, IL12A, LOC100506023, NCKAP5, GPR75-ASB3, SAMD12, VTI1A, POPDC3, POU2F3, FHIT, DDX39B, IMMP2L, HSDL1, ETV6, CDH18, PCDH7, DYSF, DIPK1A, ELMO1, ERBB4, PHACTR2,
HS6ST3, TRIM10, HDAC9, SDCBP2, NXN, TBC1D4, CLDN14, RNF213, PARD3B, TNKS, SMAD3, EFNA5, APBB1IP, MCTP2, CNDP2, GRM7, DGKQ, DPPA2, PKIA, HEMK1, RBMS3, CCHCR1, MAML3, GATC, CYFIP1,
NKAIN2, ALDH1A2, EVA1A, HSD17B2, CD300A, ZNF423, NSD1, CASK, COL27A1, SLIT3, NPHS2, DENND1A, ERG, TGFBR3, LRRC4C, PSORS1C2, ANKRD26P3, GRIK1, NRG1, GALNT17, CTNND2, STX8, E2F5, MAGEB10, TNP2,
RBFOX1, TRAPPC9, ST6GALNAC3, LOC388210, CACNA2D1, CPVL, MUC22, PTCHD1-AS, CPE, KSR2, ARHGEF12, CADM2, MUC21, SYN3, ZBTB20, CRACD, CPNE4, AACS, RIN2, BABAM2, ARHGEF3, TRIM26, ASB3, APOM, DNAAF4,
A2ML1, PLXNA2, CNTN6, ROBO2, OSBP2, NCF4, IL6, EPHA6, SFSWAP, LOC158435, RPS6KA1, ARHGAP17, PPP3CA, ZFP69, IL7, RAB3B, HNRNPLL, RRP1B, ALK, ARMC9, GFI1, AGBL1, KDM4C, TSPAN16, IRAK2,
GRIK4, GIMAP1-GIMAP5, DSCAML1, NOL10, TENM4, CENPM, AGPAT1, CHODL, RSPO2, NPAS3, C1QB, SUSD3, DOCK2, SORBS2, CADPS2, FBXO32, USP8, HPGDS, DNM3, LRRK1, UNC5B, PTGER3, CTNNA2, ICAM3, PDZD2,
CDH11, TTYH2, IL12RB2, HAPLN1, COL25A1, PAK5, TAFA1, MXD1, HDGFL3, DIAPH1, CYB5B, LOC440600, KLRB1, DSCAM, STK39

Link: http://jjwanglab.org/gwasdb/gwasdb2/gwasdb2/go_trait/HP:0005686
